Disease: isolated microphthalmia 6
Species: Homo sapiens
Database: Alliance of Genome Resources disease annotations
Description: An isolated microphthalmia characterized by autosomal recessive inheritance reduction in eye size that is restricted to the posterior segment of the eye, extreme hyperopia, and short axial length that has material basis in homozygous or compound heterozygous mutation in the PRSS56 gene on chromosome 2q37.
Identifier: DOID:0060835
Synonyms: MCOP6; posterior nonsyndromic microphthalmia; PRSS56-RELATED CONDITION
Parent terms: is a autosomal recessive disease; is a isolated microphthalmia
Evidence codes: IAGP association of genotype and phenotype; IEA electronic annotation

Associated genes (1):
- PRSS56 (serine protease 56): implicated via orthology, IEA based on Prss56 (Mmu) | implicated, IAGP
